Organism: Sus scrofa
Source: Gene Ontology annotations
Aspect: biological process
Evidence codes: IDA direct assay; ISS sequence or structural similarity

Genes annotated directly (1):
- AAK1 (AP2 associated kinase 1): involved in, IDA PMID:11877457

Genes annotated directly: involved in, ISS (6):
CAMK2D, CSNK1A1, NEK6, OXSR1, PRKAA2, PRKACB

Further genes annotated to more specific terms (6):
FYN, SYK, PCK1, FOXO1, ATM, JAK2

GO term: protein phosphorylation
The process of introducing a phosphate group on to a protein.
Identifier: GO:0006468
Synonyms: protein amino acid phosphorylation
Parent terms: is a phosphorylation; is a protein modification process
Child terms with annotated genes: peptidyl-serine phosphorylation (2); peptidyl-threonine phosphorylation (1); peptidyl-tyrosine phosphorylation (3); protein autophosphorylation (4)
